Alces alces cameloides: curated Gene Ontology annotations
Source: UniProt-GOA
Evidence codes: ISS sequence or structural similarity

cytoplasm (cellular component, GO:0005737)
- SRY (Sex-determining region Y protein): located in, ISS

mitochondrial inner membrane (cellular component, GO:0005743)
- MT-CYB (Cytochrome b): located in, ISS

nuclear speck (cellular component, GO:0016607)
- SRY: located in, ISS

nucleus (cellular component, GO:0005634)
- SRY: located in, ISS
